microRNA: hsa-miR-675
Species: Homo sapiens
Database: miRecords validated targets

Validated targets (1):
- RB1 (RB transcriptional corepressor 1): PMID 19926638
